myotube cell development (GO:0014904)
Danio rerio, FishEnrichr library GO Biological Process 2018

Set type: genes annotated to a Gene Ontology biological process

Genes (45):
actn2b, adss1, ambra1a, ambra1b, cavin4b, ccdc78, chrna1, dag1, dmd, dmrt2a, dok7b, gdf6a, inpp5ka, inpp5kb, klhl40a, klhl40b, klhl41a, klhl41b, lgals2a, lmod3, mtm1, mtmr12, mybpc1, myf5, myhz2,
myo18aa, myo18ab, myod1, nfixa, nphs1, pbx2, pbx4, plod2, rbfox1l, rbfox2, ripor2, scube3, selenon, shha, sil1, six1a, six1b, smo, spry4, tm4sf5
